Relations of Homo sapiens GTF2IRD1 in MSigDB transcription factor motif sets, through Pathway Commons

GTF2IRD1 has its expression controlled by CUX1; ESRRA; FOXD3; PAX4; POU6F1; RORA.